Organism: Saccharomyces cerevisiae
Source: YeastEnrichr library GO Molecular Function 2018
Set type: genes annotated to a Gene Ontology molecular function

Genes (14):
- CUP9 (Cup9p)
- NRG1 (transcriptional regulator NRG1)
- PGD1 (Pgd1p)
- SFL1 (Sfl1p)
- SKO1 (Sko1p)
- NRG2 (Nrg2p)
- SUT1 (Sut1p)
- CBF1 (Cbf1p)
- SRB7 (Srb7p)
- MCM1 (transcription factor MCM1)
- SUT2 (Sut2p)
- RGR1 (Rgr1p)
- MOT3 (Mot3p)
- MED2 (Med2p)

Set: RNA polymerase II repressing transcription factor binding (GO:0001103)
